Structure: GLRVR
Species: Caenorhabditis elegans
Database: Alliance of Genome Resources curated wild-type expression
Description: Set of six cells that form a thin cylindrical sheet between pharynx and ring neuropile; no chemical synapses, but gap junctions with muscle arms and RME motor neurons
Identifier: WBbt:0004781
Parent terms: is a GLR

Genes expressed here (12):
- egl-6 (G-protein coupled receptors family 1 profile domain-containing protein): (Nematoda Life Stage, in situ reporter) PMID:18806786
- ncam-1 (NCAM (neural cell adhesion molecule) homolog): (Nematoda Life Stage, in situ reporter) PMID:19341471
- fbl-1 (Fibulin-1): (Nematoda Life Stage, in situ reporter) PMID:16120639
- lgc-55 (Ligand-Gated ion Channel): (Nematoda Life Stage, in situ reporter) PMID:19574391
- snf-11 (Transporter): (Nematoda Life Stage, in situ reporter) PMID:27740909
- unc-46 (Lysosome-associated membrane glycoprotein 5): (Nematoda Life Stage, in situ reporter) PMID:27740909
- nep-2 (Neprilysin-2): (Nematoda Life Stage, in situ reporter) PMID:20929849
- let-2 (Collagen alpha-2(IV) chain): (Nematoda Life Stage, immunohistochemistry) PMID:9166416
- emb-9 (Collagen alpha-1(IV) chain): (Nematoda Life Stage, immunohistochemistry) PMID:9166416
- dop-2 (Dopamine receptor 2): (Nematoda Life Stage, in situ reporter) PMID:33378642
- dig-1 (Mesocentin): (Nematoda Life Stage, in situ reporter) PMID:16887823
- mig-6 (Papilin): (Nematoda Life Stage, expression assay) PMID:19297413
